Organism: Homo sapiens
Source: Harmonizome dataset DGIdb Drug Targets 2026
Set type: drug
Association: protein-drug associations by data aggregation and curation
Measurement: association by data aggregation

Genes (1):
- XCR1 (X-C motif chemokine receptor 1)

Gene set: XCL1
chemokine (C motif) ligand 1. This antimicrobial gene encodes a member of the chemokine superfamily. Chemokines function in inflammatory and immunological responses, inducing leukocyte migration and activation. The encoded protein is a member of the C-chemokine subfamily, retaining only two of four cysteines conserved in other chemokines, and is thought to be specifically chemotactic for T cells. This gene and a closely related family member are located on the long arm of chromosome 1. [provided by RefSeq, Sep 2014] (NCBI Entrez Gene Database, 6375)
Link: https://dgidb.org/results?searchType=drug&searchTerms=XCL1
